GO term: catechol O-methyltransferase activity
Species: Homo sapiens
Database: Gene Ontology annotations
Description: Catalysis of the reaction: a catechol + S-adenosyl-L-methionine = a guaiacol + H+ + S-adenosyl-L-homocysteine. Acts on catechols and on catecholamines such as adrenaline or noradrenaline.
Identifier: GO:0016206
Parent terms: is a O-methyltransferase activity; is a S-adenosylmethionine-dependent methyltransferase activity
Aspect: molecular function
Evidence codes: IBA biological aspect of ancestor; IDA direct assay; IEA electronic annotation; ISS sequence or structural similarity; TAS traceable author statement

Genes annotated directly (2):
- COMT (catechol-O-methyltransferase): enables, IDA PMID:11559542; IDA PMID:15645182; IDA PMID:21846718; TAS; 2 more
- LRTOMT (leucine rich transmembrane and O-methyltransferase domain containing): enables, TAS; IEA; ISS; IBA; 1 more
